# lipid biosynthetic process (GO:0008610)

Organism: Caenorhabditis elegans
Source: WormEnrichr library GO Biological Process AutoRIF
Set type: genes linked to the term through PubMed papers that mention both

Genes (16):
acc-1 arf-1 daf-16 daf-18 daf-2 fasn-1 grl-21 maf-1 mafr-1 nhr-25 pha-4 pod-2 pro-2 ptr-24 rsks-1 sbp-1
